# GLIQUIDONE

Organism: Homo sapiens
Source: DGIdb

Targets (7):
- CYP2C9 (cytochrome P450 family 2 subfamily C member 9): PharmGKB
- ABCC8 (ATP binding cassette subfamily C member 8): DTC
- KDM4E (lysine demethylase 4E): DTC
- HSD17B10 (hydroxysteroid 17-beta dehydrogenase 10): DTC
- KCNJ11 (potassium inwardly rectifying channel subfamily J member 11): DTC
- KCNJ10 (potassium inwardly rectifying channel subfamily J member 10): TTD
- CYP3A4 (cytochrome P450 family 3 subfamily A member 4): DTC
